Organism: Homo sapiens
Source: Enrichr library Rummagene kinases
Set type: gene sets mined from supplementary tables of open-access papers
Resource: https://rummagene.com/

Genes (9):
CDHR5, CSN3, DEFA5, MUC13, MUC5AC, MUC6, PGC, TFF1, TSPAN8

Set: PMC8782566-Table 1.xlsx-DDR hubgenes-Unnamed 1 DDR1
Study: PMC8782566
